Organism: Homo sapiens
Source: Harmonizome dataset HPO Gene-Disease Associations
Set type: phenotype
Association: gene-phenotype associations by mapping disease genes to disease phenotypes
Measurement: association by data aggregation

Genes (116):
- ACTG2 (actin gamma 2, smooth muscle)
- ALMS1 (ALMS1 centrosome and basal body associated protein)
- ARNT2 (aryl hydrocarbon receptor nuclear translocator 2)
- ARVCF (ARVCF delta catenin family member)
- ASXL1 (ASXL transcriptional regulator 1)
- ATP7A (ATPase copper transporting alpha)
- ATRX (ATRX chromatin remodeler)
- AXIN1 (axin 1)
- B3GLCT (beta 3-glucosyltransferase)
- BAZ1B (bromodomain adjacent to zinc finger domain 1B)
- BCOR (BCL6 corepressor)
- CCBE1 (collagen and calcium binding EGF domains 1)
- CCNQ (cyclin Q)
- CHD7 (chromodomain helicase DNA binding protein 7)
- CHRM3 (cholinergic receptor muscarinic 3)
- CLIP2 (CAP-Gly domain containing linker protein 2)
- COL18A1 (collagen type XVIII alpha 1 chain)
- COMT (catechol-O-methyltransferase)
- CPT2 (carnitine palmitoyltransferase 2)
- CTLA4 (cytotoxic T-lymphocyte associated protein 4)
- DHCR7 (7-dehydrocholesterol reductase)
- DLL3 (delta like canonical Notch ligand 3)
- EFEMP2 (EGF-like fibulin extracellular matrix protein 2)
- EHMT1 (euchromatic histone lysine methyltransferase 1)
- ELN (elastin)
- EXT1 (exostosin glycosyltransferase 1)
- EYA1 (EYA transcriptional coactivator and phosphatase 1)
- FANCA (FA complementation group A)
- FANCC (FA complementation group C)
- FANCD2 (FA complementation group D2)
- FANCE (FA complementation group E)
- FBLN5 (fibulin 5)
- FGFR2 (fibroblast growth factor receptor 2)
- FLII (FLII actin remodeling protein)
- FLNA (filamin A)
- FOXF1 (forkhead box F1)
- FUZ (fuzzy planar cell polarity protein)
- GATA3 (GATA binding protein 3)
- GATA6 (GATA binding protein 6)
- GP1BB (glycoprotein Ib platelet subunit beta)
- GPC3 (glypican 3)
- GPC4 (glypican 4)
- GTF2I (general transcription factor IIi)
- GTF2IRD1 (GTF2I repeat domain containing 1)
- H19 (H19 imprinted maternally expressed transcript)
- HDAC8 (histone deacetylase 8)
- HES7 (hes family bHLH transcription factor 7)
- HIRA (histone cell cycle regulator)
- HLA-DPB1 (major histocompatibility complex, class II, DP beta 1)
- HNF1B (HNF1 homeobox B)
- HOXA13 (homeobox A13)
- HOXD13 (homeobox D13)
- HPSE2 (heparanase 2 (inactive))
- HSPG2 (heparan sulfate proteoglycan 2)
- ITGA6 (integrin subunit alpha 6)
- ITGB4 (integrin subunit beta 4)
- JAG1 (jagged canonical Notch ligand 1)
- KANSL1 (KAT8 regulatory NSL complex subunit 1)
- KCTD1 (potassium channel tetramerization domain containing 1)
- KMT2D (lysine methyltransferase 2D)
- LFNG (LFNG O-fucosylpeptide 3-beta-N-acetylglucosaminyltransferase)
- LHX1 (LIM homeobox 1)
- LIMK1 (LIM domain kinase 1)
- LMNA (lamin A/C)
- LRIG2 (leucine rich repeats and immunoglobulin like domains 2)
- MBTPS2 (membrane bound transcription factor peptidase, site 2)
- MCPH1 (microcephalin 1)
- MESP2 (mesoderm posterior bHLH transcription factor 2)
- MKKS (MKKS centrosomal shuttling protein)
- MKS1 (MKS transition zone complex subunit 1)
- MNX1 (motor neuron and pancreas homeobox 1)
- MPST (mercaptopyruvate sulfurtransferase)
- NAA10 (N-alpha-acetyltransferase 10, NatA catalytic subunit)
- NECTIN1 (nectin cell adhesion molecule 1)
- NFIX (nuclear factor I X)
- NIPBL (NIPBL cohesin loading factor)
- NPHP3 (nephrocystin 3)
- NSD1 (nuclear receptor binding SET domain protein 1)
- PAX2 (paired box 2)
- PIGA (phosphatidylinositol glycan anchor biosynthesis class A)
- PIGL (phosphatidylinositol glycan anchor biosynthesis class L)
- PIGN (phosphatidylinositol glycan anchor biosynthesis class N)
- PIGO (phosphatidylinositol glycan anchor biosynthesis class O)
- PORCN (porcupine O-acyltransferase)
- PRTN3 (proteinase 3)
- PTPN22 (protein tyrosine phosphatase non-receptor type 22)
- RAB23 (RAB23, member RAS oncogene family)
- RAD21 (RAD21 cohesin complex component)
- RAI1 (retinoic acid induced 1)
- RARB (retinoic acid receptor beta)
- RECQL4 (RecQ like helicase 4)
- RFC2 (replication factor C subunit 2)
- ROBO2 (roundabout guidance receptor 2)
- RPL11 (ribosomal protein L11)
- SALL1 (spalt like transcription factor 1)
- SALL4 (spalt like transcription factor 4)
- SEMA3E (semaphorin 3E)
- SETBP1 (SET binding protein 1)
- SHANK3 (SH3 and multiple ankyrin repeat domains 3)
- SIX1 (SIX homeobox 1)
- SIX5 (SIX homeobox 5)
- SMC1A (structural maintenance of chromosomes 1A)
- SMC3 (structural maintenance of chromosomes 3)
- SOX17 (SRY-box transcription factor 17)
- STAMBP (STAM binding protein)
- STK11 (serine/threonine kinase 11)
- STRA6 (signaling receptor and transporter of retinol STRA6)
- TBL2 (transducin beta like 2)
- TBX1 (T-box transcription factor 1)
- TNXB (tenascin XB)
- TP63 (tumor protein p63)
- TRPS1 (transcriptional repressor GATA binding 1)
- UFD1 (ubiquitin recognition factor in ER associated degradation 1)
- VANGL1 (VANGL planar cell polarity protein 1)
- WFS1 (wolframin ER transmembrane glycoprotein)
- ZMPSTE24 (zinc metallopeptidase STE24)

Set: abnormality of the ureter
An abnormality of the ureter. (Human Phenotype Ontology, HP_0000069)
Link: http://compbio.charite.de/hpoweb/showterm?id=HP:0000069
